Disease: short stature, facial dysmorphism, and skeletal anomalies with or without cardiac anomalies 1
Species: Rattus norvegicus
Database: Alliance of Genome Resources disease annotations
Description: A syndrome characterized by distinctive facial features including midface retrusion, short upturned nose, long philtrum, high-arched or cleft palate, and variable degrees of micrognathia and dental crowding with keletal anomalies including patterning defects of the axial skeleton, characterized by 11 pairs of ribs and brachydactyly of the fifth ray that has material basis in heterozygous mutation in the BMP2 gene on chromosome 20p12.
Identifier: DOID:0060989
Synonyms: SSFSC1
Parent terms: is a autosomal dominant disease; is a Short Stature, Facial Dysmorphism, and Skeletal Anomalies with or without Cardiac Anomalies
Evidence codes: IEA electronic annotation

Associated genes (1):
- Bmp2 (bone morphogenetic protein 2): implicated via orthology, IEA based on BMP2 (Hsa)
